mitochondrial ATP-gated potassium channel complex (GO:0062157)
Homo sapiens, miEAA, GO Annotations indirect mature

microRNAs (2):
hsa-let-7b-5p hsa-miR-18a-3p
